GO0060428 lung epithelium development
Homo sapiens, miEAA, miRWalk GO mature

microRNAs (11):
hsa-miR-18a-5p, hsa-miR-193b-3p, hsa-miR-200b-3p, hsa-miR-200c-3p, hsa-miR-324-5p, hsa-miR-335-5p, hsa-miR-378a-3p, hsa-miR-423-5p, hsa-miR-429, hsa-miR-484, hsa-miR-615-3p
